thyroid hormone receptor signaling pathway
Rattus norvegicus, Gene Ontology annotations

A nuclear receptor-mediated signaling pathway initiated by a thyroid hormone  binding to an intracellular receptor of the nuclear receptor protein family, and ending with regulation of a downstream cellular process, e.g. transcription.

Identifier: GO:0002154
Synonyms: thyroid hormone mediated signalling pathway
Parent terms: is a hormone-mediated signaling pathway; is a nuclear receptor-mediated signaling pathway
Aspect: biological process
Evidence codes: IBA biological aspect of ancestor; IDA direct assay; IEA electronic annotation; ISO sequence orthology; ISS sequence or structural similarity

Genes annotated directly (4):
- Med1 (mediator complex subunit 1): involved in, ISS; IEA; ISO
- Psmc3ip (PSMC3 interacting protein): involved in, IDA PMID:11739747
- Thra (thyroid hormone receptor alpha): involved in, IBA
- Thrb (thyroid hormone receptor beta): involved in, IBA
